# hsa-let-7c-5p (part 3 of 4)

Organism: Homo sapiens
Source: DIANA-TarBase v9

Targets supported by HITS-CLIP, PAR-CLIP, continued:
ZFP36L1, AKT2, DMXL1, EXOSC2, PPP1R9B, G6PC3, CDKAL1, UBN1, CHST3, RDH11, TMEM144, NLGN2, KLHL36, CNOT7, ANKZF1, RTKN, AP3D1, EIF4A3, SLC16A14, YAP1, PANX1, OXSR1, GJB3, FRS2, VEZF1,
TLE4, TMEM106B, WARS2, CSDE1, PPFIBP1, DOP1A, GFPT1, PRDX6, PITPNA, LRRC1, CCPG1, FERRY3, MYCBP2, PCGF1, ZCCHC10, CDS1, DLG1, STK25, IL6R, CAMSAP1, ABL1, MRPS23, NSD1, STOML2, CDS2,
TRUB2, DDX52, PAQR7, ZBTB34, SALL3, SEMA4D, YIPF6, NRXN1, BEX4, TSKU, ZNF410, RFTN1, MARCHF5, NIPBL, ANKRD17, TFAP2A, KPNA1, DAPK1, FUT8, KCTD3, MTX3, SPATA7, RBM24, GGA3, FGD6,
ENPP4, IPMK, TUBB4B, BDKRB2, STK3, SAV1, EIF4EBP1, ZSWIM3, CCDC47, ZNF384, CHM, NLRP2, ZBTB6, AR, LARS1, CAV1, CPT1A, TMEM154, ABCB9, LAMTOR1, ATF6B, MAN2B1, ITPR2, STT3B, CNOT4,
TOR1B, LDLRAP1, NUDCD3, JUNB, JAK2, ATG12, PHIP, VCPIP1, DEPDC5, USP9X, PDE5A, DESI1, AP4B1, WDR48, ICMT, BAG3, DEF6, DUSP5, ANGEL2, SERP1, JAK1, BBX, MAPK1IP1L, LINS1, RGMB,
SESN3, SCAMP1, GJC1, CCDC71L, PON2, GPR108, THNSL1, TENT2, NFATC3, ABHD12, PCDHA9, IBA57, KLF12, NT5C2, ASF1A, OGDH, DNAL1, RNF114, KCTD15, MBD5, RAB14, PARVB, RNF10, DDX21, CHMP7,
FBN2, ATAD1, DPH3, SRC, WDFY1, CD9, PPFIA3, CLCN7, PLEKHM1, TMX3, EMC1, SFT2D3, NHLRC3, UBE2R2, ERVK3-1, ZNF653, SLC23A2, SLC22A23, ADAR, ZBTB2, YBX2, PTRHD1, RSBN1L, TRPS1, TPR,
JAZF1, LONP1, ZNF480, APC, MARCHF7, GTF2E1, GAS7, LRCH1, SLC27A1, PHYKPL, ZFP64, MCM5, STK35, EXOC5, CARS1, ATF7IP, ATF3, GDI1, KRT7, ELFN1, ZMYM1, SPIN1, TRANK1, KLHDC7B, HDAC3,
SENP1, DHX58, NCLN, RAD54B, BMPR2, SF3B5, TUBGCP4, PHF23, AP4E1, MSANTD4, MRGPRF, TMEM208, WRAP53, REEP4, RIMS2, NLK, BAP1, SLC45A4, MON2, NAA15, SSBP3, SACK1D, SLC12A4, AP1B1, ERG28,
FRYL, DNAJA2, FUBP3, TTC1, LRP5, ATPAF1, NONO, GIT2, KIF2A, WBP11, TSLIG2, TSLIG3A, ORC6, GPAT3, CCAR1, PDCD4, PLEKHG3, PPARD, TXLNG, FLRT2, PTPRG, BSG, CNPPD1, TDRD7, USO1,
PRDM16, LDHA, PAIP2B, SPRYD3, STOX2, TUBG1, TMEM170B, LMTK2, TIMM50, WBP1, AKT3, SPINT2, GRK3, ARHGEF11, RPS19, LY6G5B, MRFAP1, TAF4, RO60, MICU1, TMEM97, RBM14, PLXNA2, DNAJB6, RHOT2,
CERS6, TES, RUFY3, AAAS, PLIN3, U2AF2, PAX2, STX3, ABCC10, HR, CEP85, THAP4, GAREM2, PRXL2C, MYH9, ZSWIM6, DTWD2, LRRC8D, AHNAK, RASA1, ST14, SDC3, ATP6V0B, SLK, SCMH1,
SLC6A9, POLR2D, CGN, URM1, CAMTA1, ABL2, ABCG4, KLHL17, LPAR2, ZBED4, NFYA, PDPK1, KLHL9, MT-ND3, CCDC88A, NUP214, MDFIC, WIPI2, RGS3, NCOA5, ELP1, STARD3, LTBP4, USP47, KCNN4,
CCNA2, HUWE1, EIF4G3, TFPI, GLTP, USP19, SRD5A1, MAP4K5, PHLDA3, PABPN1, PPP1R37, CYB5A, PPP1R13L, GPHN, HFE, APBB2, ANKH, NUP62CL, GLO1, MGAT5, TLCD1, SLC12A7, VMA12, LTV1, KIF1C,
SLC4A7, INSR, YWHAB, TM9SF2, CNTLN, AAR2, THEM6, NCAPH2, CHMP1A, USP53, DUSP9, ENO1, SLC7A5, SERBP1, FNBP4, PTGS2, EPOR, HCFC2, BRD8, ADO, KMT2A, HSP90AB1, DNAJB14, LENG8, MAP3K11,
EDIL3, CDR2L, USP20, LIN52, CDKN2AIP, ARMC8, PGK1, DOLK, SOX13, PAQR3, PGM2L1, SLC25A6, MTCL2, SIN3A, PTK2, RHBDF2, NCBP3, RBM25, TOB2, COL2A1, CCT8, PSAT1, SACK1H, NIBAN2, CTR9,
PAICS, FZD5, TNFRSF1A, TMEM198, KPNA6, RIOK3, MPC2, CERCAM, USP40, JARID2, ARRB2, CHMP4B, DENND1A, DNAJA1, MDK, PWWP2A, CLIC5, CAMSAP2, HSPA8, RPP14, USP31, RIPK2, BTRC, NR4A1, DPYSL3,
ATP6V0A2, ZNF385A, SMAD5, SEMA3C, PLBD2, RUSC2, ACTB, GMPPB, FJX1, DCTN6, ZNF445, DMTF1, HSPBP1, NOP2, RCBTB2, HSP90B1, HIVEP1, IGDCC4, PARD3, WDR73, PANK2, IFRD2, SORBS1, STT3A, HS3ST1,
UBXN2B, SIK1, ATP2C1, LARP4B, TNPO1, FBXO30, GNS, C6orf132, STEAP2, USP33, SCAI, ADAM17, MAP2K2, ATG2B, CIAO2A, TMEM101, RXRB, RAF1, GRAMD2B, CNP, TXNDC5, HEG1, COL3A1, NPAS2, FREM2,
MYBL1, UTRN, ZNF503, MLH1, PPP6C, UTP3, INVS, PDE4B, PRR14L, XRCC5, RASSF1, SCRN1, ECM1, MARK3, MTUS1, STBD1, SCYL1, MMGT1, MAT2A, EARS2, ZNF823, GSPT1, MAP4, TLE3, SPPL3,
ARNT, METTL5, NCKAP1, POLK, HDAC5, EMP2, DCAF12, ZBTB41, DHX9, RRAGC, MBNL2, UFL1, ACIN1, ISL1, XKR8, TBC1D7, EP400, DDX49, GNB1, MRPS7, RAD1, ZNF562, CDC73, PGS1, EHF,
GIPC1, ZNF770, POMGNT1, CLPB, SMU1, CSRNP3, ARAF, TMEM63B, FHIP1A, TRIB1, DDB1, RPL14, TMEM106A, PRRC2C, MAPK8IP3, E2F8, SLC16A10, POMT2, SRPRA, P3H4, RP2, SHTN1, VAT1, TBCK, GLRX2,
TNFAIP3, CSNK1G1, ELOVL1, IPO8, STAM, RNF216, PRPF19, GMPR, ARHGAP21, DYNLL2, STIM1, WDR24, RAB3GAP2, RNF103, DHX32, GLUD1, STX17, UNC5B, OCRL, EIF3A, RAP1GDS1, PUM1, DDHD1, FER, TNXB,
RRP12, MIEF1, SLC25A23, CDC20, ZNF570, ZYG11B, NOP10, ZFYVE28, TRA2B, FBXO41, TRIM32, RUFY2, NCOA4, COMMD9, DESI2, ILK, EDEM3, L3MBTL2, UBL3, MLXIP, RAD51C, SYNGAP1, FHIP1B, ATXN7L3, SPINDOC,
PRMT6, SPATA2, ELAVL2, NAB1, ERC1, WDR31, EFCAB14, SWSAP1, SEZ6L2, ZNF341, RAE1, ARID1B, C3orf52, UBAP2L, AGAP1, NYNRIN, RBBP4, CFAP20, ERLIN2, ARHGAP19, SENP8, CTHRC1, KAT6A, AKIRIN2, EEA1,
GPR157, S1PR2, RASD1, C1orf226, ZC3H12C, PTPN3, LRRC8E, ACTA1, SLC25A43, UNC13B, RBMS1, RNF31, SLC39A10, KLHL24, GPR17, DLGAP1, SMURF2, CDCA8, DROSHA, PBX1, ZNF160, OGFRL1, CCDC87, PRDM4, DOK4,
BCAM, DUSP10, NCBP2, NLGN1, U2AF1L4, VPS4A, ADGRD1, GLOD4, OPA1, FH, HAUS2, HAPSTR1, SC5D, SOCS3, TRAPPC14, DENND4C, ATP1A1, POP7, RASGRP1, MAST3, ARIH1, POLR3D, SKA3, CTDSP2, MCM9,
THEM4, FNTB, GLG1, ALDH2, ARFGEF2, SPG11, UBE2H, RELCH, XIAP, ZNF619, ZFHX2, NUP188, BLTP1, COG5, HYAL2, MAPK8IP2, ZMAT1, CEP85L, ZNF618, MGRN1, COL1A1, B4GALT3, GPALPP1, B4GALT2, PLD2,
ATIC, DORIP1, SREBF2, PITPNM3, CYB5R1, NUMA1, RABGGTB, H4C11, EIF4A1, CNOT6, TUBB4A, SELENON, NUP93, KLHL5, PDK3, SLC6A8, NF2, ZNF548, STEAP4, ELAPOR2, LGMN, NCAPG, SLC16A7, ERI2, SLX1B,
HAUS6, SF3B4, HTR3B, DDX39B, ABR, TMEM168, ALDH3B1, HIPK1, GATAD2A, PHF20L1, NPLOC4, PICALM, BUD23, PARVA, IRAK4, MICAL3, HDAC7, PEDS1-UBE2V1, WDR44, ITGB4, ZDHHC20, GOLGB1, SLC25A5, ZNF335, PARP12,
ERH, REEP5, SLC6A6, LIX1L, DOCK10, ZBTB11, COPS2, USP22, NOP56, ZBTB37, ODR4, ZKSCAN8, TIAM1, CHUK, GSE1, LRRC59, ZNF107, CORO1B, SSR2, SNRPD1, FBXW4, SLC25A38, TMEM245, C11orf68, KIF21B,
RNH1, SPRING1, PTBP1, THG1L, ARHGAP39, SULF2, IGF2BP3, RAC1, PHLPP1, FAR1, DHPS, GLMN, KIDINS220, PITPNC1, VPS37B, ACSL5, ATXN10, PSD3, CDC23, FBXW5, ANXA1, RRP36, PRKACB, UBE2Q1, TYRO3,
NXF1, SYNRG, ATP6V1B2, GMIP, PBRM1, SIAH2, CSE1L, DDI2, TMEM184A, DOCK1, CACNA1E, BAG1, CCNJ, TBL3, PIN1, ANAPC16, ABHD2, CGGBP1, FBXL16, NFIX, RCOR1, GBF1, FUT1, UBQLN4, WASL,
ZXDB, SCML2, CLCF1, APOOL, STX1A, SEC24C, EMC2, PAK4, OVOL1, EIF4E2, IER5, MAP3K3, NDRG1, MPHOSPH8, ECPAS, PPP1R12B, SHB, ZBED6, TMTC4, ZC3H12A, TRIM41, PCGF5, ABCB10, RPAP1, COQ10B,
TADA1, TBL1X, ARF1, SF3B1, B4GALT5, FBXL14, ADIPOR2, SLC39A1, NRP1, TMEM11, PRMT2IP, GTF2I, B3GALT2, PCDH1, CSRNP1, DAAM1, TFDP2, TTC7B, SLC19A2, SUCO, DGKH, GNAI2, DPY19L4, BRI3BP, KIAA1549,
TAF6L, PRKCD, AGPAT3, COPS3, TRAFD1, MAK16, PTPN13, STX7, ARSK, CAMK2D, ANKRD49, ABHD14B, RCHY1, MAP7D1, RSL1D1, SPR, FOXJ2, MBTPS2, LPCAT3, PLEKHA3, PTDSS1, SHKBP1, CDK1, QSER1, RANBP10,
PSMA7, GCC2, CBLC, IDE, SRPK1, PRRC1, WRNIP1, TRIM24, POFUT3, PI4KA, SCRIB, PLCB1, HEXIM1, SNAI2, YLPM1, PREX1, RPS24, LTBP3, TGFB3, OSBPL10, PTBP3, HIP1, TMED7, NUMB, AURKA,
RASSF2, TFG, WDR77, IP6K2, NCAPD3, ALOX5AP, NTNG2, RHOBTB2, PALS1, LARP1B, ORAI3, ZDHHC3, SHANK2, LMNA, DIDO1, SLC60A1, TANC2, TTC3, CACNA1H, ITM2C, ZNF420, CSRNP2, MAPRE1, WDR81, ITPR3,
SLC25A46, KLF4, CTBP1, CDKN1A, CEMIP2, SLCO4A1, TSLIG3B, KDM2B, TRIM56, TMEM117, MAST2, LRRC70, OSBPL8, SNW1, SLC30A1, LATS2, HSD17B10, HNRNPL, SEMA4C, DVL1, ORC2, PPP3CA, KCTD13, UBR5, CYB5R3,
RRP7A, SPATA20, KCTD17, CD59, GLYR1, ZNF700, API5, NUBP1, KANSL3, LRRC20, CPEB3, VPS29, CRTC2, RPS6KC1, ATL3, RPF2, BAG6, BRPF3, PNN, ANKS1A, SPRYD7, VPS35, CACUL1, KMT5C, VWA8,
SRA1, NHLRC2, CDV3, COPS4, GRB7, ANPEP, SPOPL, OSBP2, NREP, SFT2D2, NIPA1, SGMS2, DSE, ENSG00000260272, ARPC3, PELP1, EPHA1, TMEM145, LRRC23, MYO1C, UVSSA, GALNT6, RBM12, MED23, CPD,
SUPT7L, ENSG00000286268, SRP68, KAT8, NDST1, PPID, PEMT, CPNE3, CDYL, CDC14A, VAC14, CAPN15, LAMP1, PITX1, SCNM1, DCLRE1A, TONSL, ECE1, THAP12, VAPA, SEPTIN11, CEP192, DCP1A, LANCL2, MARCHF6,
SHMT2, ATG9A, CDC50A, NR4A2, UBE2K, DIP2A, TOR1AIP2, PCDHGB6, WWC1, RNF5, CACNA1S, CRIP2, DTL, AHDC1, MKX, NR1H2, CPSF4, NTRK2, FAT4, LAMB1, ZFYVE26, PPP2R1A, HMGB1, TLN1, DHX57,
TMEM164, MAP3K13, UQCRC2, OBSCN, DMXL2, COQ8A, ANKRD44, CHCHD6, AMIGO1, TSG101, VAV2, OGT, MRPS9, CD200R1, MDC1, CDH18, BCL7B, NPTXR, LIG4, PLEKHA6, SMPD4, SPTLC1, WEE1, DIP2B, HNRNPA1,
PODXL, HSF2, IER3, SLC25A4, FNIP1, GYS1, ITGA5, ARHGEF17, TNRC6B, PRAF2, MEGF9, ESYT1, IQSEC1, RNF44, COG8, ORC5, ATP6V0A1, PSMB2, AP5S1, GPRIN3, ABCC2, DDX6, RIC8A, PRR11, SETX,
CLIP2, TFCP2, ZNF254, LRFN3, TTLL4, KRT8, CECR2, SSH1, FZD10, EXOSC6, RAB3B, ARF4, RPL23A, RARG, TET1, YWHAG, DGKD, ICE1, BAHD1, LSM14B, CDC42EP2, HEATR3, FEM1B, KLHL29, SHANK3,
NEURL4, PKD1, CLDN1, CASC3, ERAL1, TUBA1B, GORASP1, GALNT7, NIF3L1, AREG, KDM3A, MAP3K4, KPNA4, TMEM121B, LONP2, GHITM, RNF214, MCTP1, DEPDC1, INPP5A, PLAGL1, GOLGA8A, MDH2, DCPH1, MFSD6,
HSPH1, NECTIN1, RHPN2, MARK4, ARL6IP5, ADAMTS1, TCF12, USP46, AGPS, PDS5B, ESRP2, PTPRJ, DNAAF5, RSF1, TNFRSF11A, DLC1, RLF, HIVEP3, ANKRD42, MARK2, PDCD11, BMAL2, PARPBP, RALY, HSPA4,
DLAT, MYO1B, CCP110, ZNF267, PKP3, CRTC1, MTDH, UBE2E1, DAZAP2, TEX10, ENTPD4, MFHAS1, POLR3G, ZFP2, CORO7, EML4, TRPV2, ZCCHC9, ALAS1, ZSCAN29, LPGAT1, ZNF443, KDM5B, STAMBP, DAG1,
SYNE2, KGD4, SNRNP48, ZNF200, PSMC2, XPNPEP3, UCK2, XPO7, VWA1, RAD21, IRF3, UBFD1, PLCG1, DBNDD1, PRR5-ARHGAP8, CRTC3, FUCA1, NOTCH3, PCYT1A, GSK3B, CD24, TMED4, MID1, ZNF530, PRR12,
APOBEC3C, TK1, CNOT1, INTS3, GNPNAT1, ZNF280D, BLTP2, RCAN3, PTPN23, ARF3, DUSP2, HMBOX1, DCP2, ZNF416, PLAGL2, EMC9, ADCY6, VARS1, OSBPL3, ATP6V1G1, STXBP4, CNST, TSC1, PRKCI, MBOAT7,
PFKFB4, BLOC1S1, TMEM35B, NHSL1, SRSF11, TM2D2, SARS1, GSTO2, DDA1, FBXO44, VPS8, PDE3A, EFHD2, ATR, GAA, H6PD, ATP5F1B, CCNF, PPP1R13B, HSPB6, ROGDI, BCL2L1, CANX, BAHCC1, NT5DC2,
CENPE, CHD5, COA7, TET2, SEC23A, ILRUN, ZNF430, AP2A1, PM20D2, GALNT12, XPO6, NBN, ZNF704, USP21, KCTD7, FBXO25, SRCIN1, TGIF1, ADIPOR1, GALNT5, FBXO31, TNKS, CYB5R4, JOSD1, PLP2,
EIF2S3, PIGW, COQ4, IL10RB, CDK5R1, CHCHD1, IRX5, RTF2, TSPAN1, AP5M1, DGKG, LMX1B, PTBP2, CHRAC1, GCH1, TENM2, LCA5L, JUN, RARA, SERINC1, RYR2, CCNL1, UGT8, ZNF778, MAZ,
GNPDA1, B3GALNT2, MAPKAPK5, GALNT11, CARF, C1orf198, LARGE2, DEDD2, NOAZFP, GTF3C4, MTCH1, GLCCI1, ZIC2, LTAP1, SH3TC1, SLAIN2, KCNS1, SLITRK2, CASK, TBC1D2B, COPB1, MTMR4, DOCK5, SYNCRIP, C11orf24,
MSH4, DCUN1D1, SALL4, MRFAP1L1, NAF1, UBR2, AKT1S1, CCNB1, PPP2R2C, TMEM248, SLC25A39, HLA-B, PPM1A, ASAH1, DHX15, DEGS1, RTN3, MBOAT1, TOX2, MAML1, MFSD11, EEF1G, HOXB4, ZCCHC17, METAP2,
NUMBL, SIPA1L3, CNOT6L, CTDSP1, NFX1, IARS1, SPTBN1, CLN3, SPTLC2, SMAD3, AK4, ZNF414, MYCBP, EXD2, PRRC2A, RAB3IP, WDR62, DTX2, ATXN2L, PLCG2, SKA1, SOWAHC, PPP1R18, HOXC5, R3HDM1,
ZFR, PCNX2, ANXA2, OSER1, DDX11, DUSP18, HDGFL3, CDK4, CNN2, CCNI, ATG2A, NEDD4L, NR1D2, SYNJ2BP, ABCF2, MCC, EFS, WDR36, THUMPD3, SLC25A36, SMARCE1, GTF3C1, RDH14, SEC22A, ARHGAP23,
DNMT3A, ABCA2, FAM8A1, C1orf159, PIM2, ITPR1, ST3GAL6, IER3IP1, MICAL2, FCF1, HNRNPA0, MED20, NECAP1, BRMS1L, APEX1, HMGCS1, IPO13, DAZAP1, ENTPD6, EXTL3, KIAA0319L, EXOC1, NPEPPS, MMP14, RPA2,
NPM3, PPIF, MTOR, CDC5L, TRERF1, TMEM63A, ARRDC2, COA1, BCLAF1, RAB8B, ERN1, LTA4H, PYGO2, RBM4, EPS8L1, LUC7L2, TMEM131L, TPBG, KCNH3, NECTIN3, PLCD3, FOSL1, MTMR14, G6PD, BKGD,
TMEM135, GNG12, FBXW8, CYP4F22, ZNF687, GREB1L, LMBR1, USP10, BZW2, CSRP1, MOB1A, ASS1, FAM53B, NUTF2, ZNF708, CACNA2D2, ZKSCAN2, GMEB1, MALT1, CPEB4, FAR2, TGOLN2, BCR, ZNF148, SH3BP5L,
HNRNPUL2, AMDHD2, AKT1, OTUB1, VPS11, RAPGEF1, SECISBP2L, PPP6R1, PUM2, INO80, AMZ2, RAB3GAP1, CALB2, WIPF2, DYRK1B, RCL1, AXIN1, NAGLU, PHKG2, GABRB3, TRIP6, KPNA3, TP53INP1, GOLGA3, PDHB,
C6orf89, MTR, TRIM62, RPLP0, ZNF35, AHCTF1, DNMBP, MIEF2, IFI6, FAM133B, ENSG00000241489, KEAP1, PLSCR3, GLUL, RAD23B, CBLL1, MSL1, COL6A2, BBC3, MAVS, WDR26, RBM15, CXCL16, MVB12B, IFNAR1,
TOPBP1, PLEKHG5, SUMF2, RPL4, AQR, NEO1, MADD, MZT2B, SEC14L1, CKAP5, KLF5, TRAPPC10, CEP89, SLC35F6, ACADVL, CCNE2, LSM11, SNN, ARPC5L, FASTKD4, STK17B, TNPO2, CLASP1, TOP1, DDR1,
ALKBH6, PSMD12, EPHB2, CHSY3, PPP2R1B, CYB5D1, PRKAA1, WDFY3, PIP4K2A, LRPPRC, MAG, DYNC1LI1, LPP, ARHGAP1, SGSM3, ERGIC1, SP4, MARCHF8, TMEM165, RRM2B, PRICKLE3, TRIM27, SLC29A2, ACSL3, COL4A2,
CNEP1R1, USP12, FAM91A1, APLP2, ENDOV, PREPL, TUBGCP2, ADGRE5, ZNF765, C19orf12, IFRD1, TRIM36, MED19, MMACHC, ANP32A, ANLN, SLF1, DNAJC30, ITM2B, MAML3, JOSD2, ACTN1, MED12, FAM193B, SPECC1L,
BLM, ADPRHL1, BLOC1S5, DERL1, MINAR1, INTS4, HMOX2, USP4, PTEN, FLCN, GRN, FIG4, LOXL2, CHRNB1, TACC2, DDX46, ARHGEF18, PAN2, PROSER3, DOP1B, RNF126, LYPLA2, SYAP1, MEMO1, USP5,
MRPL4, LHX2, ZNF699, MON1B, TRIO, RPS6KA4, C6orf62, SLC16A6, INTS8, NUP133, MLLT3, CBX6, FKBP10, EIF2A, CCSAP, UBA6, LPCAT4, SEC24D, DDX1, LMAN2L, TCAF1, SNX19, SLC30A4, SMYD5, TPP1,
PSMG2, SACM1L, MANEAL, LARP4, ME1, TIMM17A, AP1S1, AJM1, PHF3, IMMT, CDK19, LRP6, DMTN, GTF2B, ARAP2, KAT6B, GRHL3, NDFIP2, CMTM6, DYNC2H1, ZNF805, CEP126, TMEM259, GRIK3, ZBTB5,
UBN2, COPG1, FAM89B, BCAP29, PEAK1, PIGA, TCERG1, GMPPA, GK5, ONECUT2, PCDHGA10, VEGFA, C2orf68, RNF40, MDM4, FOXP2, IQGAP1, KIAA0319, TFE3, KIAA1671, PA2G4, TGFBRAP1, TNRC18, ZNF827, SAMTOR,
METTL14, MRTFB, CFH, USP1, AP2S1, RALGPS2, RBM27, ACTR1A, NOC2L, ANKRD50, PLXNA3, ZZZ3, PHF8, ZNF585B, CMAS, SF3A3, CORO7-PAM16, ARG2, CCDC91, OTULINL, NCEH1, LGALS3, B4GALT1, ARHGAP35, PCGF3,
SPTSSA, ARFGEF3, CTSA, IMP4, MINDY2, LATS1, YPEL3, SLC22A4, NSUN4, PHF10, DNAJC27, HDAC6, MSH6, ZEB2, SERPINH1, USP34, H3C1, HNRNPC, EFR3B, GRAMD1B, RIPK4, SYNPO, MCFD2, CDK18, ZNF626,
ZNF326, ASAP2, MAPKAPK2, OTUD7B, DCTN4, PALLD, PRSS8, HOXC10, ARHGEF7, PPP2R2A, SLC38A1, SRM, ZNF407, KIRREL1, PARP8, PSMD7, BRK1, TBC1D14, WAPL, PPP4C, DMD, CHMP1B, UBE2I, RPS5, BRWD3,
IFI44L, EMC10, CYB561, ERV3-1, MTCL1, ZMYM3, TAF9B, CIPC, UBA1, BLOC1S4, SLC39A14, STON2, ARSJ, PANX2, PALM2AKAP2, POLD1, TGFB1I1, EDC4, ARHGEF39, CASD1, ZNF484, MRPS5, IDI1, BSN, CALR,
ZNF579, RALGDS, SMARCA5, CYBB, ALPK3, FNBP1L, FHIP2A, ANO10, NDRG3, CPSF3, EI24, S100A16, NAV3, HAX1, LIPH, PAWR, CAPZB, RNF168, DOLPP1, PLK2, ZNF724, URB1, WDR55, CIZ1, SUSD6,
RET, SORT1, ANXA11, GTF3C2, AP2B1, EYA3, PAK2, N4BP2L2, ZIC5, AFF4, TASOR, PATZ1, HSPD1, ENAH, DENND5B, GARS1, DUSP12, ZXDC, FLRT3, TRIM28, MYH11, EPB41L1, HK1, DNAJC16, PHF1,
H4C4, SNX4, ARRB1, STX5, TGM2, MAP2, MRPS35, SOCS1, ZFP36L2, SLC1A1, ZSCAN25, EFTUD2, OLA1, TMTC3, SPOCK2, NARS1, FGF11, KDF1, VPS39, NOL8, SGK1, TRIM2, TLK1, TMED8, KHNYN,
ROCK1, CKS2, TOP2A, SKIC2, ASH1L, EMC4, PRPF31, FLVCR1, FANCI, TAX1BP1, NRP2, VPS25, RAB29, CD44, CSMD1, TMEM60, BCAR1, BUB1B, MAP2K4, STING1, MOCOS, GOLPH3, RNF169, UBE4A, AIF1L,
SMG1, IGF2BP2, RICTOR, TSPYL4, ETNK1, ARID3A, TRAM1, KDM1B, STS, SPON2, NOL11, PNPO, PLEKHA8, MBNL3, MARF1, USP3, RBM28, BCL2L12, NAA60, ETFDH, PLAUR, MAML2, RTCB, SP3, KLF7,
PET100, JKAMP, GBA2, ZBTB47, TBC1D1, MAST4, ADAM10, C5orf15, LSM8, NCK1, TBC1D25, ALDH1A3, U2AF1, PEX1, FNDC3B, DPAGT1, RPAP3, PGAP4, SCYL2, RNF41, G3BP1, MEF2D, CUL7, AEBP2, SIMC1,
SNX13, CDK8, SUPT6H, NAT14, POLE, DDX18, DPYSL5, CD47, MTMR11, YWHAH, RBFOX2, TTPAL, ZNF17, VPS54, TOR4A, ATOSB, CSNK2A2, UQCR11, FURIN, SMARCB1, RNF220, RUNX3, KDELR1, PI4KB, CBL,
MATCAP1, RBM15B, SKIDA1, ZDHHC23, MVD, SMARCAD1, DCAF1, TOP3A, IRS2, RFWD3, ITM2A, IPO5, TMEM9, LRP4, GUF1, ITGAV, ACBD3, IGBP1, SMAD9, B3GALNT1, PSEN1, CCDC88C, UNK, STK40, APRT,
INIP, FAM204A, LMTK3, PRKAR2B, SEMA4G, ZNF609, SMG6, R3HDM2, GPT2, MYPOP, ATP10D, GMCL1, IP6K1, WAC, MARVELD3, AAK1, NUDT16, RAPH1, PMPCB, SESN1, IGSF3, SSH2, TNFRSF10B, SLC27A4, NLRC5,
ADRM1, MMS19, DUSP4, MOGS, PTPN11, NUP54, TMEM205, AGO2, IGFBP4, PLXNA1, TWF1, SLC30A6, MTIF2, RHNO1, VIRMA, GDAP2, TBX3, MTBP, HMG20A, SNX18, RNFT2, IKZF2, CAPRIN1, UNC13A, NTM,
CDC123, IBTK, SOX6, QKI, SLC38A7, CLIP1, TRIM37, NCBP1, ZC3H4, TTN, ZNF625, ARHGEF12, PIGBOS1, PRKD2, TET3, DIAPH2, XPOT, SCARA3, DCBLD2, NHSL3, F2RL1, NACC1, TMEM203, FRY, ENSG00000254692,
AGPAT1, POU2F1, MCM10, LRRC57, PSMD1, PWP2, BDP1, CPOX, FAM117B, TJAP1, PTPA, TCIRG1, FOXO4, ESYT2, DUSP3, KDSR, ICE2, ETF1, MAFK, ABCD4, PTHLH, CHD3, CISD2, SLC35C1, TCTN3,
TUFT1, DENND5A, ALDH9A1, MIDEAS, DIAPH1, PACS2, COPS6, MARVELD2, ASB13, ZMYM6, ANAPC13, RPS6KB1, SCYL3, ADGRA2, PLPPR2, PUS7L, TMX1, ACTG1, RAPGEF6, YTHDF1, PTPN14, ASCC3, ZNF462, FAM168B, PHC2,
LRRC28, KRIT1, DKK1, KIF21A, DHTKD1, FOXRED2, USP32, TWSG1, MBD6, HMGXB3, KDM3B, C19orf47, TMEM178B, NRBP1, TEAD1, ZBTB8A, MKNK2, PEX5, DCTN5, ERLIN1, EDEM2, RNF217, MAU2, FBXO22, ASB6,
PABIR1, ACTR3, HSPA2, PYGL, LIMA1, INPP5K, LAD1, MYRF, ZNF845, UBXN7, ZFC3H1, EPHA2, RINT1, CAT, CNNM3, ADORA1, MGME1, PIGT, YTHDF2, ARHGAP27, FLII, TNFAIP1, GPAT4, PLOD1, SYT7,
TMPO, MAPK7, GPD1L, RNF11, FZD1, HIPK3, MIS18BP1, AP2M1, CDK12, TBC1D4, TMEM181, LACTB, TESK1, MITD1, SLC20A1, ZNF22, VSIG10L, ATG4B, TOMM70, EPC2, GAPVD1, TMEM50B, SGPP1, GYG1, IFFO2,
SLC15A4, FBN1, H4C15, NF1, BAX, WNK1, PFKL, FARP1, DHX36, TAF3, SLC39A13, MINDY1, ZNF787, JAG1, NR2F1, THOC2, MEN1, CSTB, NRIP1, LRIG1, NISCH, POLA1, BCL7A, HECTD4, RAMP1,
BRWD1, IL6ST, RBPJ, RBPMS, DUSP11, POGK, MPP2, ELOA, PDLIM1, PURB, KANSL2, RNF4, MROH1, TTF2, TPM3, FOXRED1, GPATCH8, LOC128125822, ETS2, UBP1, MPRIP, PHTF2, SMAP2, ZNF516, CTSL,
MGA, LAMA3, MXRA7, POLD2, RASSF5, SPAG1, STK38, KDM7A, E2F3, DTX1, HOOK3, CHD2, CDIPT, MSANTD7, WASHC4, HBP1, GRHL2, SOCS5, JADE1, RNF130, DGKZ, HSPG2, TTI1, YIF1A, CACNB2,
DCK, ZSWIM8, UNC45A, ZNHIT1, NCDN, RHOG, OSTM1, FBLN1, BLTP3B, VKORC1L1, NRXN3, EZR, PDIA4, CREB3L2, PLK4, STMN3, ADRB2, KCNQ2, MB21D2, PRPF39, STIL, MET, ITGA6, FOXN3, TAF2,
BICD2, DPH1, RFC1, GDF11, MTX2, SBNO1, MARS2, RBAK, CYLD, WASF1, SNIP1, TMEM167A, PDK4, MCM4, ZNF763, EMD, DCTPP1, TRIM26, GPATCH2L, STRN4, SH3PXD2A, GFM1, MRPL41, CNOT2, COPA,
SUN2, CIC, PLD3, DTD2, SLC41A2, ARHGEF40, PIK3R1, MRPL38, RTN4IP1, RIF1, COG4, SLC38A12, KIF1B, WASHC5, HOXA1, SMURF1, PDK2, MVK, MLST8, TAF6, SOX5, MACIR, PLA2G4A, ADSS2, USF3,
ORMDL1, HERC1, LNPEP, ABLIM3, JPH1, MIER2, NUFIP2, ME2, PLEKHA1, NOCT, PPP2CB, PIP5K1A, EDEM1, B3GAT3, GPX4, KBTBD2, ELK4, PGD, FNBP1, FGFR3, ADORA2B, NAA25, CCDC25, RBM47, DVL3,
MYADM, CFLAR, ZNRF1, NCS1, PDAP1, ARL4D, RIPK1, PITRM1, NAV2, BABAM2, EIF3L, BRD3, CHTF8, FGFR4, NUP160, PFKM, PSMB5, DDX5, GTF2A2, SMPD1, MCU, XRN1, ABHD17C, EIF3M, PERP,
ARAP3, UNC119, SUPT5H, ZCCHC14, GCFC2, DALRD3, PEA15, TRIP12, ZNF263, STAT6, TMEM115, TRAPPC12, ANKIB1, PXN, MYB, RETREG3, SPAG9, ZCCHC24, DR1, QTMAN, CABIN1, REPS1, FITM2, TNIK, RNF121,
MOV10, ZNF100, MIDN, SLC43A3, ZBTB7A, MTARC1, CNNM4, ZBTB10, ACD, ZUP1, PRRG4, NOM1, POLR1B, BIRC6, FAT1, AKAP12, ZNRF3, CDCA2, CWC25, NT5E, ALDH18A1, CEP135, MOSPD1, TADA2B, TULP4,
MUC13, DAXX, PHGDH, CPEB2, KLHDC8B, B4GALNT1, RAPGEF5, GORASP2, MXI1, HDIP1, NT5DC3, PIK3CA, TSPYL1, MRPL23, SLF2, IQSEC2, LMNB2, ASAP1, CLCN3, MAN2B2, RAB5B, PIGN, SOD1, SORL1, GINS1,
ZMPSTE24, ROCK2, ASPH, CREB1, EIF4EBP2, ZRANB2, CTNNB1, TCEA3, RAB10, F11R, TLN2, NUCB1, STARD4, ARMH3, NR3C1, CYBRD1, PRPF40A, RREB1, PIAS2, FMNL2, EPB41, FMC1-LUC7L2, PAQR4, CLOCK, KRAS,
MEPCE, TMEM192, TMEFF2, USP2, PFKP, SLC16A4, GPD2, POM121C, STEAP3, BRCA1, NDE1, PCNX3, GABARAP, UBR3, TNFRSF21, APBB1, FAM32A, HNRNPLL, PIP5K1C, CLK1, RPAP2, DHX38, PI4K2A, EIF2AK1, JAGN1,
PTPN21, FAM234B, IGF2R, SLC17A5, LRP10, WIZ, PVR, SAP18, MCM6, EPS15L1, RHBDF1, GOSR2, PDIA6, CNOT12, CAPN1, CCT6A, SCD, POLR1E, EIF5A2, MYOF, IRF2BP1, CDC50B, ANXA5, COMMD4, SLC25A44,
SNU13, BACE2, ATP5PD, DNAJC5, KLHL3, SOS1, ARK2N, ORAI2, YY1AP1, XPR1, UBXN4, VPS28, TIMELESS, PRKDC, FKBP15, KLF6, ELOVL5, MT-ND4L, NIT1, RRAGD, SREK1, PELO, KNTC1, HP1BP3, PIK3C3,
QSOX1, YBX1, PTPRF, EFNB2, HMGN4, PINK1, KRT80, ACAD9, TXNDC12, EIF3H, ELP2, YPEL2, GTF2F1, CHST14, RYBP, RUNX2, ABHD13, USP14, AP3S2, KIN, ELAVL1, TBC1D20, SIM2, CREBRF, PNP,
ABI3BP, BRPF1, SKIL, CEP170B, ATN1, ENC1, PREP, DNM1L, CPNE2, LRP1, ELOVL6, ZNF85, KAT2A, SIK2, KIF1A, PRPF4, BANP, PDXK, UTP6, ZDHHC18, EFNA1, GRK6, ELFN2, NEDD1, TOP2B,
TIPARP, LYPD3, IGSF9, HIC1, SLC35A5, QSOX2, EIPR1, SESTD1, ADD1, TMEM51, LETM1, SEMA6C, CAP1, NFE2L1, JUND, IQCJ-SCHIP1, SNX15, OTULIN, CCND2, HIF1A, GET3, MRPL30, SMG7, KLHL18, CMYA5,
WDR33, MIA3, MEX3A, MED18, APP, ZNF419, PAPOLA, BRIX1, UHMK1, TIPE1, EIF1AD, ZC3H8, SPAG5, LRP11, KYAT1, ANKRD9, ANO6, CD81, TTLL11, CELSR3, NUSAP1, TRIM11, INTS9, IRF2BPL, DISP1,
SGO1, BRD1, EXOC8, SENP5, NEDD8, ITPKC, CASKIN2, RFX5, CLIC4, SELENBP1, MYO1D, LSG1, PTPN4, EP300, TBKBP1, EOGT, HK2, FIGNL1, ZNF451, ZNF512, CEP170, C7orf25, CDIN1, ESRP1, ZC3H7B,
SEMA6A, GUCY1A1, ELK3, TNRC6C, PACS1, TEPSIN, PHRF1, ANO1, RAB11FIP2, KNSTRN, ARFGEF1, CALM1, OIP5, BIVM-ERCC5, SH3BP4, ZBTB33, DCAF11, SLC25A1, TSPAN3, MRPS30, DSP, SURF1, FAM120A, TRAM2, CASP2,
PRUNE1, PHLDB2, LEPROT, ARF6, EMP1, PLEKHM2, FMR1, CD46, PRKAG1, TM9SF3, TJP3, PPP4R3B, VPS37A, GRB2, IKZF3, ARHGAP17, RAB40C, ZHX2, ACVR1C, WDR11, MAEA, NOD1, TANC1, C1GALT1C1, DNAH6,
LRCH3, RBM22, IRF2BP2, FA2H, ARK2C, VHL, STRBP, KIF3B, ZNF622, NHS, WNT3A, EPC1, ZNF646, FBXL20, SFXN1, TRIM23, HMCN1, GNA11, P4HTM, ZNF598, RNF213, ARMC1, RBM26, ZBED3, CKAP2L,
FBXL4, SCN2A, HDAC1, SRP72, PGM1, TOX4, NCOA3, AHSA1, SMAD7, ANO8, UBXN8, TNFRSF10A, SNX25, TMEM184B, FOXJ3, DNAJB12, SENP2, GEMIN5, ALG8, NTN1, CISH, MOAP1, MOB3A, ITPRIPL2, CSF1,
TXLNA, NSD2, DUSP16, SRRT, DDX42, IRS1, SMYD4, SLC19A1, PRMT1, SLC11A2, GAB1, DUSP14, SGMS1, SLC6A11, RTL8B, CCDC85C, BAZ1B, CHSY1, GSS, KIAA0232, URB2, COX10, FDPS, TRPC4AP, MGAT1,
ITGA2, PIGS, CD63, ZBTB14, ERF, ZC3H18, CDK2AP1, PRR3, RIMKLA, VPS33A, TMC6, NCOR1, LRBA, CHPT1, HROB, RAD54L2, FOXO3, EEF1A2, ARIH2, KIF3A, CELSR2, SLC38A5, MTMR12, MARVELD1, ZMYM5,
POU3F2, EHD4, LRATD2, PAM, TSC2, CMTM8, ASF1B, RHOC, YWHAE, ACAP2, WDFY2, PSENEN, ATMIN, MAN2A2, CPNE1, FKBP3, SLC26A2, CEP44, SMC3, SSBP2, INTS7, DEDD, PGAP2, DENND11, ECD,
DCC, CSTF2T, DNAJB9, TMEM185B, H2BC7, TDP1, URGCP-MRPS24, CEP128, SMIM15, AKR1B1, CDC42SE2, AMBRA1, VPS13A, PLOD3, ZNF354B, DCAF15, C8orf76, TSPAN17, NOTCH1, FAM43A, RGL2, PHF21A, RPUSD3, NCAPH, BLVRA,
SETD1B, EIF5B, LARGE1, KIFBP, NUDT21, RPP25L, IREB2, PAK6, TMEM109, ZBTB7B, RNF25, EIF4ENIF1, TFAM, TAF4B, ZNF257, HUS1, TXNRD1, CD2AP, RRP15, NUP98, PAFAH1B3, FAM241B, CACTIN, LPCAT1, TEAD4,
LAPTM5, ZNF207, KLC2, FAM222B, UBE2Z, DDX28, BAG4, HIRA, AMPD2, HAT1, TMEM41B, SATB2, PRNP, NBEAL2, FLOT2, ADRB1, CXCL8, KIAA0930, MELK, PLPBP, ENSG00000249590, RAB4B, TRAF7, NR2C2, DNAJC13
